# PMC8993739-18 2022 4264 MOESM6 ESM.xlsx-Commonly Downregulated-Supplemental Table S7 Related To Figure 3A Expression Values Of The Commonyl Up- And Downregulated Target Genes In All Three Cell Types

Organism: Homo sapiens
Source: Enrichr library Rummagene signatures
Set type: gene sets mined from supplementary tables of open-access papers
Resource: https://rummagene.com/

Labelled up (1356):
KXD1, TRAM2, POP1, CD109, PNP, LRRC8C, ERLIN1, ID3, PAK4, SGTB, TMEM54, H1-5, NCEH1, RAB34, HTR1F, RUMY4, MT2A, ERI1, NQO1, NADK, H3C14, SAAL1, UTP20, PKIG, NAGA,
PHLDA2, DTL, SPC25, ID2, SEC16A, BROX, SLC67A1, CCDC77, SDCBP, ITPRIP, IFRD1, GNG12, CTCFL, SMIM10L1, MZT2A, EXO1, QSOX1, EAPP, ATP13A3, UAP1, ELN, KIF20A, XRCC3, CORO1C, FBXO21,
TLE5, CHTF8, GNB2, KNL1, CASP2, TRIP10, MAPK3, NDC1, VRK3, LRRC59, NDC80, EMD, SRSF7, H2AC21, FEZ2, PXDC1, KIF4A, TRPC4, PEMT, SMIM14, NABP1, FHL2, CARS1, CKAP2L, GTSE1,
UBE2S, IL6, NDRG1, GNA11, KRTAP2-2, ZBTB7A, TAGLN2, TMEM109, MASP1, TFPI2, RAB8A, SNX14, MANBAL, DNM1L, H4C4, ZFAND2A, ITPR3, ACTB, SH3BGRL3, KRTAP2-4, LAYN, CASP4, DOK4, SNX6, HP1BP3,
PHF19, FH, KCNQ5, ERCC2, KNTC1, DPAGT1, RAB11B, FANCG, ZFAND1, GNPNAT1, SLC20A1, SPRYD3, NEK2, TMEM222, FANCB, PKD2, NASP, MYOF, RBM3, KIF18A, LIG1, MET, SLC75A1, TPRA1, CSTB,
ETS1, CCNB1, TM9SF1, CD44, GRAMD1C, ASL, COQ2, MEA1, ZNF217, PGAP4, CARM1, EXT1, RNPEP, GPR176, FOXJ2, CD320, ANPEP, MIS18A, CEP164, DNAJC9, PLP2, TPX2, PLK4, H4C8, ANGPTL4,
WDR76, ORC1, PAICS, SNAPC1, MCM6, RPA1, HMGB2, GNB5, MELK, BUB1B, DKK1, PRR11, ERP29, TRPV4, TBPL1, TBC1D2, GLUD1, CABCOCO1, CTSB, PXK, PYCARD, CEPT1, MYO1C, TYRO3, ATAD3C,
RAP1A, GCNT1, CDK7, BMAL2, IL7R, CHEK1, TIPARP, LTBP2, ANXA1, AXL, SNAI1, NUCB1, RUMY1, CAP1, UGGT2, NCAPG, AHNAK, ENG, NUSAP1, APOBEC3H, HPRT1, NMRAL1, DEGS1, NUDT5, FMN1,
HERC3, GPATCH8, GNB4, XYLT1, ERGIC1, MYDGF, TFDP3, RB1, FCHSD2, NABP2, CTDSP2, G6PD, BUB1, CHCHD4, ARPC5, ME2, URGCP, RELL2, SEPHS1, SLC9D1, SNX5, UTP18, UBE2Z, CALM2, TTLL12,
PERP, SUV39H1, PPT1, SBF2, MCM5, CDC42EP4, SCG5, HAUS8, KIFC1, IKBKB, PRKDC, PARPBP, H2AC20, HACE1, SMURF2, SOCS5, AOX1, LASP1, MYO19, CEACAM4, HPS4, CLTC, KIF3C, SLC9A5, SKA3,
REEP4, RFC3, STPG1, KRTAP2-3, CARNMT1, CNIH4, TCIRG1, TFDP1, H4C1, TAF2, KIF15, TOP2A, RASA3, SYAP1, ARHGAP18, CIB1, SF3B4, DOK1, SNRPF, CHAC1, CTSL, SRI, SQOR, HJURP, SP100,
FAF2, ANLN, MMUT, LPGAT1, MCMBP, ORC6, PYHIN1, SYT11, MTMR6, SRGN, MDC1, PRRX2, KIF4B, TXN, SPTLC2, SMARCD1, MINK1, TTPAL, DCLRE1B, SACK1D, UTP25, MANSC1, CYB5R2, NUP35, TAPBP,
HASPIN, PDCL, ST3GAL1, NACC1, CISD2, SLC6A9, MKI67, NAAA, ARPC3, DCAF4L1, DNAJC1, ATAD3A, CCDC82, SH2D4A, CENPE, PROCR, TGOLN2, SMAP2, ARMC1, VPS4A, MAGOH, CCDC74B, DPM2, FANCI, KRT7,
BNIP3L, DDR2, H4C13, PITPNC1, ESCO2, EXOSC8, TMEM128, CUL4A, SLC39A6, CENPO, RAD18, SPA17, USP33, ANAPC1, LPXN, NT5E, CENPI, VEGFA, H2BC13, GREM1, H2AX, DTD1, UBE4B, G2E3, SHMT2,
H4C2, RUMY2, MAD2L1, CCNK, ARID5B, NR2C2AP, DOCK7, CMKLR2, TK1, MNS1, RBM42, EXOSC9, FAM91A1, ARPC1A, RHBDL2, C1QTNF1, ANP32B, PTMA, SURF4, DTYMK, LMNA, BST1, SOCS2, GAS2L3, TGFBI,
UGGT1, CAV2, MRPL42, MEPCE, GPAM, TMEM87B, ATP10A, SRPK1, GSTO1, EGFR, BIRC5, CD151, YIPF5, SLC3A2, ATP13A1, ECT2, HS6ST1, IRS2, SERPINE1, PRKD1, RHNO1, MACROH2A1, DLX2, PPP1R11, TOMM34,
FKBP2, RAD54L, CDKN3, DBF4, FBL, MTHFD2, SCRN1, SLC7A1, SHISA5, APBB1, ERO1A, CPTP, PSMG2, CENPN, KIF11, PANK2, MED22, PLIN2, IGF1R, ZDHHC20, U2AF2, MTHFD1L, IRAK4, CDK2, SEH1L,
SLC25A43, ENPP2, SMC3, GLUD2, AP1S3, SPOCD1, LRRC8A, RP2, FBXO5, SLC9B2, IQGAP3, PDLIM1, TFRC, STXBP1, AK5, CLIP1, ADAM9, GNG11, CMTM6, VPS35L, HSD3B7, TALDO1, ZFP36, CLCC1, MIS18BP1,
TMOD2, ASPM, H3C15, SGO2, MEIS3P1, MAGI1, GAK, SLC36A4, CENPW, STC2, RBMS3, ERCC6L, IFT57, KLF9, TMEM50A, SOAT1, SPC24, DLST, UBASH3B, NME4, DCTN3, CBX6, GBA1, CCND1, ERF,
CDC20, RAB3B, HAUS6, PSRC1, TVP23B, RELA, RHOG, HMGN2, VOPP1, TMEM204, RDX, ASNS, TMSB10, YWHAH, SMC1A, MGST3, DLC1, KLF10, MSN, SLC25A1, FBXO43, CITED2, PPP4C, TMEM115, ZDHHC13,
IKBKG, MAP2K3, DLG5, SLC35F2, CENPB, KAT6B, CASP5, MN1, MXD3, HSD17B11, MALT1, SH3BP4, PRPS2, SMAD9, BCL9L, TUBB, ARHGAP19, ARCN1, STIL, NMT2, TEX30, MIDN, H4C11, TIMELESS, ERH,
MYO9B, NFIC, CNTROB, SLC1A1, CENPK, NUP50, MNDA, TCP11L1, DCBLD1, CAMKK2, AP1S1, PNPLA6, TRMU, PLPP4, UBR5, FOSL1, NFIL3, CLIC1, NUP107, NAALADL1, CMIP, LTO1, ELK3, ARL13B, FLI1,
GREM2, DUT, POGK, STC1, PSMC3IP, FAM167A, PTTG2, RNF24, LY6K, RPS6KA2, DHFR2, VPS26A, CENPH, DOT1L, SLC30A1, WDSUB1, OIP5, AMD1, DCAF4, PTBP2, MGLL, H4C5, DDAH1, BTD, CPT1A,
WDFY1, MEIS3, CERK, SNRPA1, NUP43, GALNT2, CEACAM6, CDH6, ANXA7, GSTO2, SNRPA, DDIAS, PTPN13, HMGA1, KRTAP1-3, YIF1B, DIMT1, PFN1, STOM, CPNE3, CDK1, CLN6, DFFA, PTPN9, PCID2,
KIF22, MPV17, SMAD6, DCK, LMF2, TUBGCP3, NUP188, PHLPP1, NF2, UGDH, SMS, TCF19, SPDL1, CCBE1, MLKL, MAD2L2, CEP41, NCAPH, ADM, KHDC1L, PSG7, RFC2, PSG4, MGAT4B, MEIS3P2,
TMEM243, FAIM, YWHAB, FAF1, ORMDL2, TCFL5, LRRC40, ZFPL1, H2AZ1, BLM, FLNA, CCNA2, FGF5, GABPB1, PHIP, MYBL2, TBCB, PLEC, SAT1, ARHGAP21, XRCC2, SMAD7, TMCO4, PYGB, SWAP70,
CCDC74A, TPCN2, IER2, ROCK1, LRRC49, DARS2, SRXN1, NPTN, HMGB1, FBXO33, PPFIBP1, HEG1, RMI2, NGF, KCTD3, ARPC1B, IKBIP, AGTRAP, SSH1, MANEA, MZT2B, SRC, ANKRD29, TAX1BP3, SRSF1,
SERINC3, RCAN1, BCL10, CAPN5, BORA, SLC8A1, H2BC18, DPYD, EPS8, TAOK3, VPS13A, RRM1, SFXN3, NRM, CDC6, SH3RF1, TWF1, NIPSNAP1, INCENP, CDCA2, H3C2, BUB3, IL17RA, ZCCHC17, DNMT1,
UBE2C, PRKCA, TNFSF12-TNFSF13, CEACAM5, CIART, CPM, PLD2, TAF1B, IGFBP6, PRKD2, S100A6, FSCN1, TMEM147, AGPAT2, HDAC7, ITPK1, COTL1, CALHM2, SEC14L2, TKT, UNC93B1, CENPQ, APOBEC3D, HMMR, CLCF1,
H3C13, CHMP7, TSPAN4, ZBTB21, RHOC, CENPU, GINS3, DHFR, PDK4, BEND7, TYMS, HDGF, PLCXD1, APLP2, DZIP1L, CEACAM7, HMOX1, RANGAP1, PHF11, RDH13, DSN1, CCDC18, POLR1F, MARCHF4, FAM20C,
SLC38A2, APOBEC3G, SPCS2, DOCK5, PUS7, ADAMTS6, EBPL, KIF18B, S100A4, CEP152, SNRPB, CDC25C, TMEM245, TRAIP, RFWD3, EPG5, SLC35C1, RFC5, NEIL3, NHEJ1, ACER3, DBNDD2, PARP3, TPBG, PLAT,
GINM1, ACD, SLC7A5, ATP11C, NCAPG2, SLC1A5, ARHGDIA, NRSN2, BRCA2, RETREG2, ALG1, RAPGEF2, BCAP29, ARHGAP31, GTF2E2, MYBL1, PLPP3, NUP88, DENND5A, CRLF3, KIF14, CENPA, NUF2, ATL3, TBL1X,
CEMIP, FEZ1, EIF6, AP1M1, GLA, CEP55, MICA, PAQR3, KIF20B, CHRAC1, PGM2, POLQ, ELL2, RAD51AP1, DHX40, STAMBPL1, TM4SF1, ESD, YPEL3, FITM2, TACC3, FBXL20, SERTAD2, PLK1, PSMB3,
WDR54, C2CD5, PCK2, SYDE1, APPL2, PRR16, NECAP2, YAP1, ATAD2, DHX33, NFASC, CBR1, CDIPT, TNFRSF11B, TMEM185B, CDCA8, PATJ, KRT33A, CYBC1, SUCLG2, PDIA4, FIGNL1, S1PR1, BCAR3, NCAPD2,
NUP37, VEGFC, PAM, VANGL1, KCNMA1, ATF6B, GINS2, FLNB, EDEM1, POT1, HEBP2, TVP23C, RAB13, PIGG, CKS1B, NIBAN1, NPR3, TRIM21, PAMR1, TRAPPC4, H4C16, ARL6IP6, H2AC4, SLC12A6, PSIP1,
TRIB3, DDX46, CIP2A, SUMF2, MAP1B, ID1, WDHD1, STING1, SRD5A1, BID, FEN1, TXNRD1, PLBD2, SMC4, HNRNPH1, KIRREL3, EIF3I, HMGXB4, DNPH1, NHERF2, TTC39C, CSE1L, SGSH, ALCAM, IGFBP4,
DIAPH3, PHF13, MRM2, H1-2, GINS1, TNFRSF12A, SEC22C, SLC25A40, GNA12, SSRP1, H1-4, UHRF1, GNPDA2, NUDT21, PPP2R5D, PTPN14, WFS1, SACM1L, HK2, ATOH8, LDHA, MCM2, ACOT7, H4C15, TOE1,
UTRN, RAB35, RNASEH2A, ATP8B1, JADE2, VASN, CEP135, HROB, MT4, CHRFAM7A, RAB5C, RBPMS, ATAD3B, CAV1, CCL28, RRM2, CRIM1, RRAS, CORO1B, CYTH2, ARHGEF5, MEAK7, ACP2, CENPM, CEBPB,
MASTL, CENATAC, CEACAM1, MAPK8, RALB, PIGB, NUP205, ACTL6A, FANCA, WDR48, GSTCD, STAT6, ZYX, PRKAA1, METAP1, KLF11, ATP8B2, GNB1, CCN1, DERPC, PDK1, WASHC5, RCAN3, SKA1, CTBP2,
CHAF1A, DCTD, PRPF4, BRIP1, NUDCD3, TMEM47, MAP3K3, MRE11, DCLRE1C, NDOR1, MFSD1, DOLPP1, CEP20, MXRA8, HDAC1, CKS2, PSG6, TSPO, APOBEC3F, DDX59, ABCC3, CDKN2C, HIPK2, GNAI2, KLF6,
TMEM14A, NLRP1, CPAP, PHACTR2, RACGAP1, KRTAP2-1, MYD88, NECTIN3, TBL1Y, KRTAP1-1, TAF6, DAB2, RUSF1, RNF149, BTBD2, CAD, TNFSF12, MCM7, CHD1L, SAP130, HMG20B, IQGAP1, SGPP1, FGF2, H4C12,
NELFCD, CENPF, H2AC7, SGO1, GLIPR1, APMAP, FBXL3, PDE8A, GADD45B, ANKRD28, DUSP1, PRC1, HYLS1, MOB3A, MT1X, LMNB1, CEACAM3, MCM4, SNAPC2, GGH, RARG, FADD, MICAL2, NR4A3, GRWD1,
YWHAQ, CYP1B1, TTK, FKTN, TVP23C-CDRT4, HELLS, KDSR, SDC3, TPGS2, NAE1, CERS2, FXYD5, KHDC1, FAM180A, LRRCC1, KLF7, CLSPN, SPEF2, EMP1, ADAM15, AP2S1, DAZAP2, PTTG3P, FAM111A, CHID1,
DDX39A, EVA1A, WDR1, SMPD4, ARL6IP4, PARN, RPS6KA4, NPDC1, ADSS2, RFX8, SLC35D2, RAD51, KRAS, MRPL11, MBOAT7, MYOCD, AIP, DNPEP, SERPINB8, SMC2, METTL4, ITGA2, SLC25A24, COMMD4, MBD2,
LGALS1, CAVIN1, MGST1, TMEM39B, NDRG3, H4C9, TXNDC5, ZGRF1, TNFRSF1A, ANKLE2, PLAUR, RIPK1, ZWINT, KIF23, MTMR2, TK2, PMM1, KIF2C, CKAP2, PTTG1, CTSZ, RTN3, RNF26, HMGA2, H4C3,
HMBS, ARHGAP11A, PEX11B, LRRC8D, PRIM1, SLC33A1, NIPAL3, H2AC8, RMI1, ZWILCH, PSG1, FAR2, H2BC11, STK35, MYO6, KCNK2, JOSD1, RPP21, COMMD7, METTL9, TRIM59, SLC17A9, LARP4B, CBR3, MTX1,
ATR, TGFB1, EIF5A, DCTPP1, FAM76B, RHOB, CHAF1B, CDCA7L, SLC16A7, HIP1, ZMIZ1, LPCAT1, SELENOS, KCNAB2, NFS1, PSG8, POC1A, TJP1, ECE1, GALNT10, AURKB, MED23, PCNA, NSD2, ECI2,
ALG1L2, DCBLD2, CUX1, MSH6, MTFR2, MCM3, RBL1, NUP155, VRK2, DRAP1, HDAC5, RUMY3, RFC4, CDCA3, ATIC, SMURF1, SNX9, ADGRL4, TRIP13, ALDH2, NEMP1, EXT2, GAD1, PBK, FAM110A,
VRK1, VIM, WDR11, MCFD2, OCRL, DGUOK, DEPDC1, POLE, CCNE2, GPD2, H4C14, KATNIP, ATP2B4, QTRT2, POLR1H, ASF1B, EIF5AL1, FZD6, HGS, SLC39A3, MOCOS, SMARCD2, APOBEC3B, TMOD3, CDCA5,
FOXM1, NR3C1, LRP10, CNRIP1, STAG1, CYTH3, SRSF3, SMAGP, SLC35E1, EIF2AK4, CTSV, HEATR6, GPR137B, DPYSL2, PTER, RPL39L, DIAPH1, DGKA, PALM2AKAP2, LTBR, ATP9A, TMEM18, TMEM43, CEACAM21, BRCA1,
FANCD2, HAS2, VKORC1L1, ATAD5, ACAN, SLC7A11, EIF3B, IL1R1, SYNJ2, MTDH, KCTD9, PIMREG, WIPI2, LIX1L, PLCD1, PRXL2C, ADCY9, DOCK2, CYB5R3, RPL22L1, SHCBP1, GPCPD1, TCHP, CILK1, H4C6,
CCNF, EMP3, CEP89, NR1D2, CKAP4, ADAMTS1, GJC1, FBXO8, GMNN, DPY19L1, ABI1, SCFD2, PTGS1, ME1, ANXA5, SESTD1, DENND3, BZW1, MMS22L, PSG9, CUL4B, METTL26, GBE1, SNRPG, AP2A1,
SIN3A, ARHGEF26, ZW10, RGMB, ABCC1, CAPZA1, CDC45, NIBAN2, SYPL1, THOC5, CYP20A1, SUZ12, PARVB, NELFB, SNRPGP15, CAST, CCNB2, OSMR, KRTAP1-4, DLGAP5, AIDA, IAH1, DCAF4L2, RANBP3, H2AC12,
MBNL1, PIK3C2A, PHGDH, ENO1, SRSF9, SASS6, PSG3, DDHD2, DUSP14, MICB, FUCA2, THOC3, PTMS, SQSTM1, KRTAP1-5, H2BC5, DHX15, LGALS8, SLC37A4, PGAP2, NR1H2, CHRNA7, SNX12, SZRD1, CLMP,
PTGER2, XPO6, NLN, METRNL, FKBP5, GINS4

Study: PMC8993739
